Organism: Homo sapiens
Source: Enrichr library Cancer Cell Line Encyclopedia
Set type: genes highly expressed in a cancer cell line relative to other lines
Resource: https://portals.broadinstitute.org/ccle/home

Genes (235):
MS4A7, TIFA, MS4A1, KCNN3, CETP, SEPTIN1, LY9, LOC100130458, HLA-DPB1, RHOBTB2, LOC283693, P2RY10, HVCN1, IL3RA, CCR6, LILRA4, IRF4, LOC285286, STAP1, TRIM69, ENTPD1, SLC6A16, ADPRH, LOC100507283, BFSP2,
LOC643733, HCG26, RGS1, HLA-DOB, IGKV1D-8, CLEC2D, LOC100505930, TXNDC11, PILRA, CCL22, CASP12, EGR2, DERL3, CXorf65, LOC284837, GPR18, SERPINB9P1, CD69, TNFRSF13C, LOC283663, IGLV4-60, CLEC4A, TLK1, C20orf204, PPP2R5C,
LCE1B, TAGAP, BCL2, HLA-DOA, LILRB4, SPIC, SLAMF1, CXCL10, SHISA8, LOC286367, LRRK1, HLA-DQA1, SLC35E2A, CCL4, BTLA, LOC100507616, TLR7, TNFRSF13B, TMPRSS3, LY86, EBI3, CCR9, TFEB, F13A1, GPR146,
MS4A14, CR1, PHYHD1, RHBDD1, KMO, LOC100506907, SCNN1B, NETO1, MSR1, CD48, SNN, LOC646576, GGA1, TNFRSF17, TBC1D1, PLD4, SHOC2, ASMT, GDF9, SH3TC1, KLK1, ZBTB49, GEN1, TXLNB, MZB1,
GVINP1, CCDC110, ABCB9, LOC400958, SLC39A9, SAMSN1, CD80, FCER2, SOX18, PRTG, CLECL1, IGLL3P, CNPY1, PRDM15, LOC285972, ZFAT, IL21R, BTAF1, CYLD, FOXR2, MYH11, RAB3GAP1, DENND6B, PLEK, DUSP22,
CPNE5, INTS11, SGCA, METTL8, P2RY12, UST, NIPSNAP3B, ZMAT1, SERPINB10, LOC400680, KLK15, GCSAM, TEC, GPR34, IGHM, TUBGCP6, TM6SF1, ZNF275, POU2AF1, PIEZO2, LOC100506457, CD72, JCHAIN, CR2, PLVAP,
PAOX, FCRLA, CRYBA4, LOC100506762, DPPA4, VNN2, BLNK, LAMP5, CD79A, PHC3, MIR155HG, GUSBP11, FCMR, NFKBID, CD180, BLK, TLR9, VPS4B, CYBB, CD27, LINC00173, LOC100128554, SPIN3, THAP2, MIR600HG,
PRR18, POU2F2, ZNF805, PNOC, CD300A, PKHD1L1, RUBCNL, DCAF17, SAMD10, ABCA6, LOC100507006, ERMN, MPEG1, ITIH1, CNTNAP4, LOC100505797, RNGTT, DNHD1, SPIB, LINC00158, BTNL9, RASGRP3, LOC100652917, IGHD, TSIX,
SMC6, TLR10, CCR7, LOC285548, TENT2, GNG7, SNX25, NUDT9P1, SLAMF6, SP140, FCRL5, LOC284749, LMAN1, SELL, RTTN, ADA2, CD226, MROCKI, NIN, DNASE1L3, USPL1, TUT1, GPER1, NOTCH4, ABCB4,
CD84, MIR29C, LOC100505518, LAX1, CD22, THAP9, CC2D2B, GPR183, CNR1, PARP15

Gene set: GRANTA519 HAEMATOPOIETIC AND LYMPHOID TISSUE
